Organism: Homo sapiens
Source: Probes & Drugs

Targets (9):
- VDAC3 (voltage dependent anion channel 3): inhibitor; biochemical pActivity 5.73
- AGPS (alkylglycerone phosphate synthase): inhibitor; biochemical pActivity 5.73
- MAPKAPK2 (MAPK activated protein kinase 2): inhibitor; biochemical pActivity 8.15
- MAPK14 (mitogen-activated protein kinase 14): inhibitor; biochemical pActivity 7.91
- CSNK1D (casein kinase 1 delta): inhibitor; biochemical pActivity 6.37
- BRD4 (bromodomain containing 4): cellular pActivity 5.6
- CSNK1E (casein kinase 1 epsilon): inhibitor; biochemical pActivity 6.03
- MAPK11 (mitogen-activated protein kinase 11): inhibitor; biochemical pActivity 6.9
- PRKACG (protein kinase cAMP-activated catalytic subunit gamma): inhibitor; biochemical pActivity 6.03

Compound: SB-284847-BT
